Organism: Homo sapiens
Source: Harmonizome dataset PFOCR Pathway Figure Associations 2023
Set type: pathway

Genes (8):
CCR7, CD28, FOXP3, KLF2, MTOR, PIM2, PTEN, TRG

Set: PMC2847476__F3
Immunoregulatory Functions of mTOR Inhibition (Pathway Figure Optical Character Recognition, )
Study: PMC2847476
Link: https://pfocr.wikipathways.org/figures/PMC2847476__F3.html
